# cellular response to amino acid starvation

Organism: Homo sapiens
Source: Harmonizome dataset GO Biological Process Annotations 2023
Set type: biological process
Association: gene-biological process associations from curated gene annotations
Measurement: association by literature curation

Any process that results in a change in state or activity of a cell (in terms of movement, secretion, enzyme production, gene expression, etc.) as a result of deprivation of amino acids. (Gene Ontology, GO_0034198)

Genes (43):
ATF2, ATF4, CDKN1A, DAP, DAPL1, DEPDC5, EIF2AK2, EIF2AK3, EIF2AK4, EIF2S1, FAS, FLCN, GCN1, IMPACT, ITFG2, KICS2, KPTN, LARS1, MAP3K5, MAPK1, MAPK3, MAPK8, MIOS, MTOR, NPRL2,
NPRL3, PRKD1, RNF152, RNF167, RRAGA, RRAGB, RRAGC, RRAGD, SAMTOR, SEH1L, SESN1, SESN2, SESN3, SH3GLB1, SZT2, TFEB, WDR24, WDR59

Link: http://amigo.geneontology.org/amigo/term/GO_0034198
